Organism: Homo sapiens
Source: MSigDB 2026.2.Hs, Human Phenotype Ontology

Members (5):
- TBXAS1 (thromboxane A synthase 1)
- KCNJ1 (potassium inwardly rectifying channel subfamily J member 1)
- PLA2G4A (phospholipase A2 group IVA)
- LTC4S (leukotriene C4 synthase)
- SLC12A1 (solute carrier family 12 member 1)

Set: HP_ABNORMAL_CIRCULATING_UNSATURATED_FATTY_ACID_CONCENTRATION
Abnormal circulating unsaturated fatty acid concentration. Any deviation from the normal concentration of unsaturated fatty acid in the blood circulation. []
Exact source: HP:0011022
